PPP4C
Homo sapiens, miEAA, miRTarBase mature

microRNAs (7):
hsa-miR-106b-5p, hsa-miR-1229-3p, hsa-miR-149-5p, hsa-miR-320a-3p, hsa-miR-615-3p, hsa-miR-92a-3p, hsa-miR-98-5p
